Organism: Mus musculus
Source: miEAA, GO Annotations indirect mature

microRNAs (15):
mmu-miR-149-5p, mmu-miR-301b-3p, mmu-let-7b-5p, mmu-miR-541-5p, mmu-miR-34b-5p, mmu-miR-19b-3p, mmu-miR-9-5p, mmu-miR-297a-5p, mmu-miR-875-3p, mmu-miR-26a-5p, mmu-miR-362-5p, mmu-miR-17-5p, mmu-miR-340-5p, mmu-miR-324-3p, mmu-miR-136-5p

microRNA set: chemokine (C-C motif) ligand 21 signaling pathway (GO:0038116)
